Disease: bronchiectasis 2
Species: Homo sapiens
Database: Rat Genome Database disease ontology annotations
Description: A bronchiectasis that has material basis in mutation in the gene encoding the alpha subunit of the epithelial sodium channel.
Identifier: DOID:0080527
Synonyms: BESC2; Bronchiectasis with or without Elevated Sweat Chloride 2; IDIOPATHIC BRONCHIECTASIS
Parent terms: is a autosomal dominant disease; is a bronchiectasis
Evidence codes: EXP inferred from experiment; IAGP association of genotype and phenotype

Genes annotated directly (2):
- SCNN1A (sodium channel epithelial 1 subunit alpha): EXP from CTD; IAGP from ClinVar; IAGP from OMIM; 6 more
- SLC34A1 (solute carrier family 34 member 1): IAGP from ClinVar PMID:24352629
